microRNA set: Zfp488
Species: Mus musculus
Database: miEAA, miRTarBase mature

microRNAs (24):
mmu-miR-143-3p, mmu-miR-150-5p, mmu-miR-153-3p, mmu-miR-1843a-5p, mmu-miR-23a-3p, mmu-miR-23b-3p, mmu-miR-3076-5p, mmu-miR-3109-3p, mmu-miR-425-5p, mmu-miR-448-3p, mmu-miR-466d-5p, mmu-miR-466h-5p, mmu-miR-466i-5p, mmu-miR-466j, mmu-miR-466k, mmu-miR-466l-5p, mmu-miR-466m-5p, mmu-miR-466n-5p, mmu-miR-471-3p, mmu-miR-488-3p, mmu-miR-5127, mmu-miR-669m-5p, mmu-miR-693-3p, mmu-miR-694
